# fat pad development

Organism: Rattus norvegicus
Source: Gene Ontology annotations
Aspect: biological process
Evidence codes: IEA electronic annotation; IEP expression pattern; ISO sequence orthology

The progression of a fat pad from its initial formation to its mature structure. A fat pad is an accumulation of adipose tissue.

Genes annotated directly (3):
- Casr (calcium-sensing receptor): involved in, IEP PMID:21940515
- Enpp1 (ectonucleotide pyrophosphatase/phosphodiesterase 1): involved in, ISO
- Dgat2 (diacylglycerol O-acyltransferase 2): involved in, IEA; ISO

Genes annotated directly: acts upstream of or within, ISO (8):
- Bbs4 (Bardet-Biedl syndrome 4)
- Tbl1xr1 (TBL1X/Y related 1)
- Arid5b (AT-rich interaction domain 5B)
- Fosl2 (FOS like 2, AP-1 transcription factor subunit)
- Arrdc3 (arrestin domain containing 3)
- Hmga2 (high mobility group AT-hook 2)
- Ubb (ubiquitin B)
- Errfi1 (ERBB receptor feedback inhibitor 1)

Identifier: GO:0060613
Parent terms: is a adipose tissue development
